Organism: Canis lupus familiaris
Source: Gene Ontology annotations
Aspect: biological process
Evidence codes: IBA biological aspect of ancestor; IEA electronic annotation

Genes annotated directly (3):
- A0A8I3QS10: involved in, IBA; IEA
- MIA2 (MIA SH3 domain ER export factor 2): involved in, IBA; IEA
- MIA3 (MIA SH3 domain ER export factor 3): involved in, IBA; IEA

Further genes annotated to more specific terms (13):
RAB1A SAR1A SAR1B SEC23A SEC23B SEC24A SEC24B SEC24C SEC24D SEC31A SEC31B SURF4 TBC1D20

GO term: vesicle cargo loading
The formation of a macromolecular complex between the coat proteins and proteins and/or lipoproteins that are going to be transported by a vesicle.
Identifier: GO:0035459
Synonyms: cargo loading into vesicle; cargo selection
Parent terms: is a transport; part of vesicle-mediated transport
Child terms with annotated genes: COPII-coated vesicle cargo loading (14)
